# fatty acid elongase activity (GO:0009922)

Organism: Caenorhabditis elegans
Source: WormEnrichr library GO Molecular Function AutoRIF Predicted zscore
Set type: genes predicted for the term from their co-expression with genes already linked to it

Genes (200):
aagr-1, aagr-2, abhd-3.2, acl-7, acox-1.4, acp-6, acs-1, acs-5, adk-1, ads-1, adt-2, alh-1, alh-8, ampd-1, aqp-7, asp-1, asp-2, asp-3, asp-4, asp-5, asp-6, atic-1, atn-1, azin-1, B0303.11,
bas-1, bcat-1, bckd-1B, bgal-2, C01B10.3, C05D12.3, C05D2.8, C18B2.5, C23H3.2, C31H5.6, C32F10.8, C46G7.2, C49A9.2, cah-3, cah-4, catp-7, cept-1, cgt-2, clec-1, clec-160, clec-186, clec-48, clec-56, clec-63, clec-65,
clh-1, cnnm-2, cpl-1, cpr-4, cpr-6, csq-1, ctsa-3.1, cyp-25A2, dct-6, del-6, dhcr-24, dhs-3, dlat-1, ech-7, elo-1, elo-2, elo-5, elo-6, ent-7, eppl-1, erm-1, exc-15, F35C8.5, F35E12.10, F38B6.4,
F46H5.7, F56F10.1, far-8, fard-1, fat-1, fat-2, fat-4, fat-6, fshr-1, gba-1, gcp-2.1, gcst-1, gdh-1, ges-1, gldc-1, glt-1, gpdh-3, gst-27, gta-1, H06H21.8, hacd-1, hpd-1, hpo-15, hpo-34, hrg-11.3,
hsp-43, hum-8, ipgm-1, ipla-7, K02D10.1, K09E2.3, K12H4.7, klf-1, kola-2, kola-5, lbp-6, ldp-1, lec-5, lec-6, lron-7, ltah-1.2, lys-8, M28.10, math-26, mct-3, mdh-1, mxl-3, ndg-4, nhr-110, nhr-27,
nhx-2, nkb-3, nrf-6, nspg-13, nspg-6, nspg-7.1, oatr-1, osm-11, papl-1, pcp-1, pes-9, pfas-1, pgp-3, pho-1, pmp-5, pmt-1, pmt-2, pod-2, pqn-22, ptr-13, ptr-24, R07E3.1, R09H10.5, R10H10.3, R31.2,
rme-1, rps-11, rps-20, rps-3A, rps-4, rskn-2, scav-1, slc-17.6, sma-10, smd-1, smp-2, spig-11, spin-1, spl-1, spp-5, sptl-1, srdh-1, str-176, strt-10, T02C5.1, T10B5.7, T19D12.2, T21C9.6, T21H3.1, T28F3.8,
tald-1, tmem-135, tpi-1, trak-1, tre-2, tre-3, tre-4, ttr-46, tyr-4, unc-27, vha-16, vha-6, Y32F6A.4, Y37D8A.2, Y43C5A.2, Y49E10.16, Y51F10.7, Y54F10AM.8, Y73B6BL.31, Y7A5A.1, zipt-2.1, ZK1320.3, ZK1320.9, ZK1321.4, zmp-4
